Organism: Homo sapiens
Source: Enrichr library PheWeb 2019
Set type: genes mapped to variants associated with a trait
Resource: http://pheweb.sph.umich.edu/

Genes (17):
AIG1, PTGER4, LINC02871, METTL22, TAMM41, RBPJ, IGF2BP1, QKI, CTNNA2, PTPRZ1, CDH8, BARHL2, C1orf21, NPBWR1, NCKAP5, GPR75-ASB3, SH2D4B

Set: Secondary malignancy of bone
